GO term: positive regulation of RIG-I signaling pathway
Species: Canis lupus familiaris
Database: Gene Ontology annotations
Description: Any process that activates or increases the frequency, rate or extent of RIG-I signaling pathway.
Identifier: GO:1900246
Synonyms: positive regulation of DDX58 signaling pathway; positive regulation of retinoic acid inducible gene I signaling pathway; positive regulation of RIG-I signalling pathway; up regulation of DDX58 signaling pathway; up regulation of retinoic acid inducible gene I signaling pathway; up regulation of RIG-I signaling pathway
Parent terms: is a regulation of RIG-I signaling pathway; is a positive regulation of pattern recognition receptor signaling pathway; is a positive regulation of intracellular signal transduction
Regulates: positively regulates RIG-I signaling pathway
Aspect: biological process
Evidence codes: IBA biological aspect of ancestor; IEA electronic annotation

Genes annotated directly (1):
- ZCCHC3 (zinc finger CCHC-type containing 3): involved in, IBA; IEA

Genes annotated directly: involved in, IEA (5):
- DHX58 (DExH-box helicase 58)
- DHX35 (DEAH-box helicase 35)
- ANKRD17 (ankyrin repeat domain 17)
- USP15 (ubiquitin specific peptidase 15)
- PUM2 (pumilio RNA binding family member 2)
